cell-cell junction organization
Sus scrofa, Gene Ontology annotations

A process that is carried out at the cellular level which results in the assembly, arrangement of constituent parts, or disassembly of a cell-cell junction. A cell-cell junction is a specialized region of connection between two cells.

Identifier: GO:0045216
Synonyms: cell-cell junction assembly and maintenance; cell-cell junction organisation; intercellular junction assembly and maintenance
Parent terms: is a cell junction organization
Child terms with annotated genes: desmosome organization (10); cell-cell junction assembly (66); adherens junction organization (40); cell-cell junction maintenance (19); tight junction organization (22); cell-cell junction disassembly (1)
Aspect: biological process
Evidence codes: IBA biological aspect of ancestor; IEA electronic annotation; ISS sequence or structural similarity

Genes annotated directly (5):
- AJM1 (apical junction component 1 homolog): involved in, IEA; IBA
- PRKCI (protein kinase C iota): involved in, IEA
- TGFB1 (transforming growth factor beta 1): involved in, ISS; IEA
- TGFB2 (transforming growth factor beta 2): involved in, ISS
- TGFB3 (transforming growth factor beta 3): involved in, ISS; IEA

Genes annotated directly: involved in, IBA (4):
- LIMS1 (LIM zinc finger domain containing 1)
- LIMS2 (LIM zinc finger domain containing 2)
- TJP3 (tight junction protein 3)
- TJP1 (tight junction protein 1)

Further genes annotated to more specific terms (87):
ACTB ACTG1 ADAM10 AFDN CD177 CD9 CDH1 CDH10 CDH11 CDH12 CDH13 CDH15 CDH17 CDH18 CDH19 CDH2 CDH20 CDH22 CDH24 CDH3 CDH4 CDH5 CDH6 CDH7 CDH9
CLDN1 CLDN9 CNTNAP1 CRB3 CSF1R CTNNB1 DSC1 DSG3 DSP EPHA4 ESAM F2R F2RL1 FBF1 FERMT2 FLCN FLOT1 FRMPD2 GJA5 GJB2 GJB6 GJC1 HIPK1 ILDR1 INAVA
JAM3 JUP KIF13B KIF14 KIFC3 KIRREL1 LSR MARVELD3 MICALL2 MPDZ MPP7 MTSS1 NPHS1 NR1H4 OCEL1 OCLN PAK2 PATJ PECAM1 PKN2 PKP1 PKP2 PKP3 PKP4 PLEKHA7
POF1B PRKCA PRTN3 PTPRO RAB13 RAMP2 RHOA SMAD7 SNAI2 TBCD VCL WHRN
